microRNA set: SLC30A5
Species: Homo sapiens
Database: miEAA, miRTarBase mature

microRNAs (43):
hsa-miR-101-3p hsa-miR-105-5p hsa-miR-1178-3p hsa-miR-1228-3p hsa-miR-1247-3p hsa-miR-1281 hsa-miR-135a-3p hsa-miR-1976 hsa-miR-218-5p hsa-miR-31-3p hsa-miR-33a-3p hsa-miR-361-5p hsa-miR-3674 hsa-miR-3689d hsa-miR-377-3p hsa-miR-3907 hsa-miR-3934-3p hsa-miR-4279 hsa-miR-4485-5p hsa-miR-4722-3p hsa-miR-4732-5p hsa-miR-4735-3p hsa-miR-4772-3p hsa-miR-4781-3p hsa-miR-503-3p
hsa-miR-582-5p hsa-miR-6134 hsa-miR-655-5p hsa-miR-665 hsa-miR-6727-3p hsa-miR-6747-3p hsa-miR-6755-5p hsa-miR-6778-3p hsa-miR-6807-5p hsa-miR-6832-5p hsa-miR-6840-3p hsa-miR-6841-5p hsa-miR-6851-5p hsa-miR-6880-5p hsa-miR-6890-3p hsa-miR-7158-5p hsa-miR-7847-3p hsa-miR-7853-5p
